# organelle organization

Organism: Candida dubliniensis CD36
Source: Gene Ontology annotations
Aspect: biological process
Evidence codes: IEA electronic annotation

A process that is carried out at the cellular level which results in the assembly, arrangement of constituent parts, or disassembly of an organelle within a cell. An organelle is an organized structure of distinctive morphology and function. Includes the nucleus, mitochondria, plastids, vacuoles, vesicles, ribosomes and the cytoskeleton. Excludes the plasma membrane.

Genes annotated directly (1):
- CD36_04700 (translation initiation factor 3 subunit): acts upstream of or within, IEA

Further genes annotated to more specific terms (171):
CD36_35175, CD36_30090, CLB4, MSH6, CDC14, END3, IQG1, ARP8, FAS2, LRO1, CBK1, YCS4, CD36_34770, CD36_21070, CMD1, DDC1, CD36_71040, YPT31, PEX7, SLA2, CD36_03960, CD36_41840, MYO5, CD36_71660, RHO2,
CD36_54240, CD36_52750, SKP1, SEC23, CD36_87640, HRR25, CD36_82750, TBF1, BRN1, TOP2, KIN3, KAR3, CD36_82450, AFL1, ASE1, PDS5, CD36_52030, HTA1, KIN2, CD36_65610, PPH21, CD36_82170, SAC6, RAD51, CD36_26170,
PMS1, ARC19, CD36_32810, HHT21, IPL1, CD36_54400, HDA1, MSH3, BUB1, SMC3, PGA63, TEL1, RVS162, CD36_00310, CD36_73550, SPO11, TPM2, CD36_11050, CD36_62690, MPH1, MSH2, VPS4, TUB1, ACC1, RPS28B,
SMC1, CD36_27820, PFY1, FEN1, CD36_15730, CD36_83980, HTA3, ARC15, CD36_84070, ABP2, SLM2, ARC40, PEX1, CD36_21800, CD36_61340, YPT72, CD36_16250, RHO3, SMC2, CD36_27710, CD36_27700, CD36_72430, SEC14, CDC23, TPD3,
CDC5, BNR1, SPC98, SCP1, MRE11, BNI1, CLB2, MRT4, USO1, VPS41, CD36_61060, CD36_22340, SMP2, VPS1, MLC1, MSS51, CD36_15810, DLH1, VPS22, POL2, COF1, TUB4, DNM1, RVS161, SGS1,
TEN1, SMT3, CDC28, CD36_10560, CD36_82240, SRV2, RAD57, HHT2, RAD54, NIP7, ARP3, ARC35, CD36_84700, RAD1, CD36_25080, ARC18, RAD32, MYO2, CHL4, CD36_72380, CD36_33000, AUT7, CD36_00840, CD36_32460, CD36_04230,
PEX3, CD36_46680, MCD1, RFA1, CD36_29310, CD36_32280, CD36_35300, CD36_85420, ARE2, MEC3, TUB2, CD36_32660, CD36_45000, CD36_06270, CD36_32900, CD36_11380, CD36_09960, BPH1, BZZ1, NUF2, SMC4

Identifier: GO:0006996
Synonyms: organelle organisation; single organism organelle organization
Parent terms: is a cellular component organization
Child terms with annotated genes: nucleus organization (17); mitochondrion organization (11); cytoskeleton organization (54); endoplasmic reticulum organization (6); Golgi organization (1); peroxisome organization (4); vacuole organization (9); vesicle organization (3); lipid droplet organization (2); organelle fusion (8); organelle fission (56); organelle inheritance (1); chromosome organization (61); organelle assembly (22)
